negative regulation of polyamine transmembrane transport
Canis lupus familiaris, Gene Ontology annotations

Any process that stops, prevents or reduces the frequency, rate or extent of polyamine transmembrane transport.

Identifier: GO:1902268
Synonyms: down regulation of polyamine transmembrane transport; down-regulation of polyamine transmembrane transport; downregulation of polyamine transmembrane transport
Parent terms: is a negative regulation of transmembrane transport; is a regulation of polyamine transmembrane transport
Regulates: negatively regulates polyamine transmembrane transport
Aspect: biological process
Evidence codes: IEA electronic annotation

Genes annotated directly (3):
- OAZ1 (ornithine decarboxylase antizyme 1): involved in, IEA
- OAZ2 (ornithine decarboxylase antizyme 2): involved in, IEA
- OAZ3 (ornithine decarboxylase antizyme 3): involved in, IEA
